GO term: spermine catabolic process
Species: Escherichia coli K-12
Database: Gene Ontology annotations
Description: The chemical reactions and pathways resulting in the breakdown of spermine, a polybasic amine found in human sperm, in ribosomes and in some viruses and involved in nucleic acid packaging.
Identifier: GO:0046208
Synonyms: spermine breakdown; spermine catabolism; spermine degradation
Parent terms: is a polyamine catabolic process; is a spermine metabolic process
Aspect: biological process
Evidence codes: IEA electronic annotation

Genes annotated directly (1):
- speG (spermidine N-acetyltransferase): involved in, IEA
